Organism: Homo sapiens
Source: TransmiR v3, literature

Activated microRNAs (6):
- hsa-mir-130b: PMID 27082112
- hsa-mir-17: PMID 27082112
- hsa-mir-181a: PMID 27082112
- hsa-mir-181b: PMID 27082112
- hsa-mir-21: PMID 27082112
- hsa-mir-301b: PMID 27082112

Transcription factor: NF-Y
